GO term: negative regulation of feeding behavior
Species: Bos taurus
Database: Gene Ontology annotations
Description: Any process that stops, prevents or reduces the frequency, rate or extent of feeding behavior.
Identifier: GO:2000252
Synonyms: negative regulation of behavioral response to food; negative regulation of behavioural response to food; negative regulation of feeding behaviour
Parent terms: is a negative regulation of behavior; is a regulation of feeding behavior
Regulates: negatively regulates feeding behavior
Child terms with annotated genes: negative regulation of eating behavior (1)
Aspect: biological process
Evidence codes: IMP mutant phenotype

Genes annotated directly (1):
- TNF (tumor necrosis factor): involved in, IMP PMID:24260367

Further genes annotated to more specific terms (1):
- PYY (peptide YY)
